regulation of neural crest cell fate specification (GO:1905295)
Mus musculus, miEAA, GO Annotations indirect mature

microRNAs (7):
mmu-let-7b-5p, mmu-miR-122-5p, mmu-miR-15a-5p, mmu-miR-26a-5p, mmu-miR-27a-3p, mmu-miR-324-3p, mmu-miR-503-5p
